Relations of Homo sapiens CMIP in MSigDB transcription factor motif sets, through Pathway Commons

CMIP has its expression controlled by AHR; ETS2; FOXF2; LEF1.